Organism: Mus musculus
Source: Mouse Genome Informatics, Mammalian Phenotype annotations of single-gene genotypes

Genes whose perturbation gives this phenotype (10):
- Mc3r (melanocortin 3 receptor): Mc3r<tm1Cone>/Mc3r<tm1Cone> PMID:10965927
- Pask (PAS domain containing serine/threonine kinase): Pask<tm1Weng>/Pask<tm1Weng> PMID:17878307
- Cyb561 (cytochrome b-561): Cyb561<tm1a(EUCOMM)Wtsi>/Cyb561<tm1a(EUCOMM)Wtsi>
- Optn (optineurin): Optn<tm1a(EUCOMM)Wtsi>/Optn<+>
- Cav1 (caveolin 1, caveolae protein): Cav1<tm1Mls>/Cav1<tm1Mls> PMID:22326219
- Lpin1 (lipin 1): Lpin1<fld>/Lpin1<fld> PMID:17130489
- Dcaf11 (DDB1 and CUL4 associated factor 11): Dcaf11<tm1d(KOMP)Wtsi>/Dcaf11<tm1d(KOMP)Wtsi> PMID:38301772
- Agtr2 (angiotensin II receptor, type 2): Agtr2<tm1Tin>/Y PMID:15793237
- Brd2 (bromodomain containing 2): Brd2<Gt(RRT234)Byg>/Brd2<+> PMID:19883376
- Pnpla2 (patatin-like phospholipase domain containing 2): Pnpla2<tm1Rze>/Pnpla2<tm1Rze> PMID:16675698; Pnpla2<tm1Rze>/Pnpla2<tm1Rze> PMID:21857651

Further genes annotated to more specific terms (155):
Ndufa1 Aprt Sirt1 Lclat1 Flnc Fgl1 Cx3cl1 Cox7a2l Cep19 Dhx9 Lratd2 Hadh Apmap Adck2 Immt Ctf1 Tbc1d1 Kctd1 Adrb2 Creb3 Ppargc1a Trip6 Mapk8 Agpat2 Caskin1
Cnot6l Rapgef3 Tanc2 Kcnj3 Cox7a2 Ucp1 Pcx Pnpla7 Lncenc1 Arhgef11 Akt1 Fus Bsx Tmem68 Aida Phf19 Prg2 Slc2a6 Prss48 Acot11 Dhtkd1 Pdyn Trim37 Spop Strbp
Sox14 Dusp1 Wsb2 Clic5 Cldn12 Gnao1 Epm2a Slurp1 Akr1b7 Gatm Ces1d Ccny Acacb Nmral1 C1qtnf2 Ca14 Cidec Kdm3a Fyb1 Mamld1 Nfkb1 Acot13 Ang6 Ffar4 Zscan21
Bach2 Fcor Foxo1 Mapk8ip1 Bscl2 Neurod2 Npffr2 Adprm Plin5 Fto Mfsd2a Fgfr1 Cdkl5 Sik2 Ppp5c Adam29 Mark4 Cbl Nadk2 Foxo6 Prkd2 Bbs5 Ryr1 Cpe Tlr4
Ins2 Ceacam2 Ghrl Ube3c Ncoa3 Ap4e1 Med28 Prdm14 Bbip1 Il1r1 Spp1 Dnal1 Mpzl3 Snord116 Helz2 Ltbp3 Kbtbd3 Arv1 Ghsr Lepr Pde10a Or12d17 S100a6 Dppa1 Mchr1
Hoxa2 Prmt3 Cyp4x1 G0s2 Sez6l Fabp3 Sik3 Phgdh Bmal1 Tent5a Cystm1 Npy6r Gad2 Fmo5 Alkal2 Mmp20 Ces1g Agrp Prkar2b Ccdc122 Mlxip Gpr12 Fnip1 Klhl29 Ube3a
Epc2 Angptl2 Zbed6 Itgb6 Nr2c2

Phenotype: abnormal respiratory quotient
anomaly in the ratio of the volume of carbon dioxide released to oxygen consumed by a body tissue or an organism compared to controls
Identifier: MP:0004129
Synonyms: abnormal respiratory coefficient; abnormal respiratory exchange ratio; abnormal RQ
Parent terms: is a abnormal gas homeostasis
Child terms with annotated genes: increased respiratory quotient (68); decreased respiratory quotient (96)
